# Increased Neuronal Precursor Cell Number MP:0004980

Organism: Mus musculus
Source: Enrichr library MGI Mammalian Phenotype Level 4 2024
Set type: genes associated with a phenotype
Resource: http://www.informatics.jax.org/

Genes (11):
- Lrrk2 (leucine-rich repeat kinase 2)
- THUMPD3-AS1
- Brinp1 (bone morphogenic protein/retinoic acid inducible neural specific 1)
- Gdf11 (growth differentiation factor 11)
- Rbl1 (RB transcriptional corepressor like 1)
- Psen1 (presenilin 1)
- Cdkn1a (cyclin dependent kinase inhibitor 1A)
- Llgl1 (LLGL1 scribble cell polarity complex component)
- TP53BP2
- Katna1 (katanin p60 (ATPase-containing) subunit A1)
- Zbtb18 (zinc finger and BTB domain containing 18)
